Organism: Homo sapiens
Source: Harmonizome dataset Klijn et al., Nat. Biotechnol., 2015 Cell Line Gene CNV Profiles
Set type: cell line
Association: gene-cell line associations by copy number variation of gene across cell lines
Measurement: copy number variation by microarray

High copy number (749):
TPMT DTNBP1 MIR3925 H2BC1 ZNF165 H2BC17 FAHD2B MITD1 KRTAP8-1 GPLD1 TXNDC9 ZSCAN16-AS1 ALDH5A1 LINC01127 LIPT1 H2AC1 H2AC17 ANKRD36 C2orf15 ACOT13 KIAA0319 LYG2 LYG1 TDP2 H2AC2P
RBM24 LOC100506885 STMND1 MRS2 HDGFL1 OR2B6 GFOD1 REV1 KCTD20 KRTAP21-1 ZSCAN16 NHLRC1 PXT1 OR2B2 RIPOR2 DCDC2 ID4 MRPL19 H3C12 KAAG1 EIF5B TSGA10 CASC15 NBAT1 NUP153
GCFC2 MAPK13 MRPL30 SLC9A4 ZKSCAN8P1 DEK ZSCAN12P1 ZKSCAN8 MTRNR2L9 GMNN REG1B SLC26A8 ETV7 MIR4264 SLC17A3 REG1CP KDM1B STK38 C6orf62 KIF13A BRPF3 SRSF3 KRTAP21-2 RNF144B SOX4
REG1A SLC17A2 MIR548A1 CAP2 E2F3 SLC17A4 KRTAP7-1 CDKAL1 FAM8A1 NRSN1 MAPK14 REG3G REG3A SLC17A1 LRRTM4 SCGN HCG4B MBOAT1 TBC1D7 MCUR1 CARMIL1 SIRT5 RNF182 NOL7 RANBP9
BMP5 PRL LINC00667 ZBTB14 LINC00526 LGSN CD83 KRTAP21-3 LOC100130357 CMAHP PHACTR1 NPSR1-AS1 MIR125B2 SFRP4 SRPK1 LHFPL5 CLPS MIR5690 FKBP5 CLPSL1 CLPSL2 ARMC12 LOC285847 TULP1 LOC100505784
PDGFC PI16 PPARD TEKT4 FAM95A TEAD3 ANKRD20A8P LOC644838 PHF3 PTP4A1 DEF6 EPDR1 LOC339622 C6orf89 AFF3 CRPPA-AS1 MIR1302-6 ITGAV FAM171B ZC3H15 ARL4A PNPLA1 LOC401324 ZFAND3 MIR586
USP25 CDC14C UGT2B17 C2orf92 ZAP70 ACTR1B TMEM217 PIM1 IL18RAP MIR4772 IL18R1 IL33R LINC01549 CRPPA FAM221A CLK2P1 CCDC126 ITGB8 LOC442028 LOC100506098 MACC1 MACC1-AS1 PER3P1 BNIP5 CRACDL
STK31 TMEM131 SNX13 TMEM182 SLC67A2 COX5B ANKRD36B IL36R LOC100506123 COA5 UNC50 TWIST1 BTBD9 SLC9A2 JARID2 FERD3L MGAT4A ABCA13 CNGA3 TBC1D22B VWA3B RPL10A FANCE ZNF76 LOC100506076
INPP4A IL1R1 HP11026 DPY30 IL1R2 SCUBE3 BTBD9-AS1 HDAC9 MTCH1 CTNNA2 NME8 MIR99AHG LOC100131131 CDKN1A BZW2 MEOX2 GLO1 CMTR1 KCNK5 SAYSD1 JARID2-AS1 RAB44 FGD2 DNAH8 RNF8
KCNK16 GLP1R CPNE5 LOC100131047 PPIL1 ANKMY2 CCDC167 DNAJB4 FUBP1 KIF6 PRPS1L1 STXBP4 FLJ45825 MIR4462 MDGA1 GIPC2 ATXN1 NEXN-AS1 NEXN MIGA1 ABCA8 TMEM196 SOSTDC1 LRRC72 NCAM2
USP33 ZZZ3 NXPH1 DGKB MAP2 SUPT3H KCNK17 COL11A1 CRYGC CRYGD CRYGB CRYGA ANO3 CDH7 MIR548F2 POM121L12 KHDRBS2 SNAR-H ZNF638-IT1 ZNF638 MIR561 KRTAP19-7 KRTAP19-6 KRTAP6-3 KRTAP22-2 KRTAP6-2
KRTAP6-1 KRTAP22-1 LOC100507443 FNDC8 RMND5A NLE1 KRTAP20-1 KRTAP20-4 DYSF RNF103-CHMP3 KRTAP19-5 KRTAP20-3 KRTAP20-2 CHMP3 RNF103 UNC45B APLF FBXO48 LRRTM1 PAIP2B KDM3A EIF2AK3 CD8A LOC100507201 FOXI3
SPMIP9 DSCR8 LOC1720 LOC100132330 MIR4436A ANKRD36BP2 PTCD3 POLR1A DNAAF10 OR2D2 LINC00317 CYP26B1 TMEM132E-DT ADD2 HK2 POLE4 RPIA TEX261 C1D MIR4779 SNORD94 IMMT MRPL35 VAX2 TMEM132E
NCKAP1 MIR1258 DSCR4 PPP3R1 PNO1 ANKRD53 FIGLA OR52L1 KRTAP11-1 CD8B OR2D3 NAGK LOC90784 MPHOSPH10 MCEE CD207 ATP6V1B1 GFPT1 NFU1 PROKR1 DUSP19 DSCR10 GKN1 CLEC4F NUP35
LOC100128905 OR7E91P DNAH6 LHX1 MIR5000 D21S2088E FUNDC2P2 LYRM4 ANAPC1P1 BMP10 SMYD1 ETAA1 MIR4780 PLEK REEP1 OR56A1 SLC35G3 SUCLG1 ARHGAP25 KRCC1 CCN1 OR52N2 OR52E8 ANTXR1 GKN2
MIR3691 OR51B6 LPAR3 TACR1 FABP1 DHRS11 OR56A4 OR52E6 MCOLN2 MCOLN3 SLFN5 OR51B5 TRABD2A MIR3126 CDYL GMDS CNRIP1 PPP1R3G PLGLB1 RGPD1 THNSL2 LOC100130171 FRZB MYO19 OR56A5
ZNHIT3 OR56A3 MXD1 MRM1 PLGLB2 RGPD2 LOC730268 GGNBP2 LOC285074 HLA-H FARS2 AATF PIGW SLFN13 SLFN12 ST3GAL5 HNRNPKP3 CCL14 CCL15-CCL14 OR52E4 DNAJA1P5 CCL16 CCL23 CCL15 EVA1A
LOC646626 BCL10 SNRNP27 GMCL1 SLFN12L MIR2909 GNLY USP39 SFTPB PGBDF GMDS-DT SLFN11 C2orf68 GAS2L2 CCL18 MIR3156-3 CTAGE1 RASL10B KLHL27 AP2B1 RPP40 TMSB10 PEX12 SLFN14 SNORD7
TMEM150A VAMP5 RNF181 VAMP8 LOC100129033 MMP28 TAF15 ATOH8 LOC100507506 LOC100129461 LINC00113 F13A1 CCDC17 FAM217A PXDC1 CHODL ANXA4 TMPRSS15 ECI2 TEX56P TMEM69 POTED KCMF1 LOC100507336 FTCD
GPBP1L1 SNORD21 RPL5 SNORA66 LINC01349 RPS15AP10 BTNL2 MIR5683 DIPK1A B3GALT5 C2orf80 HEATR9 CCL5 CCL3 GGCX LOC100630918 MAT2A FOXF2 PRP4K KU-MEL-3 LOC284950 LY86-AS1 LOC100506207 HCG23 RDM1
LYZL6 COL6A2 COL6A1 MOCS1 LINC00314 CCL4 ZNF311 FOXQ1 SLC35B3 MIR543 MIR495 MIR1193 MIR494 LOC100506379 DAAM2 LOC100505635 PCBP3 MIR4645 SERPINB9P1 MIR1185-2 MIR1185-1 MIR376A1 MIR376C MIR300 MIR654
MIR376A2 MIR376B LINC00486 AK5 MIR329-2 MIR323A MIR379 MIR329-1 MIR758 MIR411 MIR380 MIR299 MIR1197 TXNDC5 FOXC1 SNRNP48 MAK LOC441956 BMP6 TMEM14B GBP5 GCM2 SERPINB1 LINC01011 SERPINB6
MIR487B MIR889 MIR544A MIR655 MIR381 MIR487A MIR539 FRRS1 DICER1 PALMD LOC100271832 HULC NRN1 CCL4L2 CCL4L1 TBC1D3C CCL3L1 TBC1D3H DSP MIR382 SERPINB9 DICER1-AS1 BCL11B HTATSF1P2 NQO2
SERPINA2 MIR134 MIR485 MIR668 MIR323B MIR3173 ANKRD20A11P LY86 LOC100129636 OR2B3 OR2W1 ATG2B HCG11 TBC1D3F TBC1D3 LOC100510707 PRRG4 OR2J3 HMGN4 WRNIP1 TFAP2A-AS1 TFAP2A BLOC1S5-TXNDC5 MYLK4 MIR154
MIR496 ABT1 WDR25 LOC440434 MEG3 ABCC13 CLMN ZNF322 LOC100130815 ACACA BLOC1S5 MIR377 EEF1E1-BLOC1S5 SLC25A47 MIR4435-1 MIR345 MIR4726 MIR4734 MLLT6 LINC00518 YY1 CYTOR LOC100129345 FAM50B MIR5689
WARS1 MIR770 MIR4771-1 LINC02914 UNC79 HLA-DRA MIR410 MIR409 MIR412 MIR541 MIR369 MIR656 MRPL45 LINC01600 MIR2392 GSKIP SLC25A29 DEGS2 BEGAIN LOC100288160 SNORD112 BDKRB1 ABCD3 MIR432 MIR136
RTL1 MIR431 MIR665 MIR433 MIR127 MIR493 MIR337 LOC100652743 SNORD114-31 SNORD114-4 SNORD114-22 SNORD114-12 SNORD114-6 SNORD114-18 SNORD114-1 SNORD114-7 SNORD114-2 MEG8 SNORD114-3 SNORD114-19 SNORD114-8 SNORD114-20 SNORD114-30 SNORD114-9 SNORD114-14
SNORD114-13 SNORD114-23 SNORD114-21 SNORD114-17 SNORD114-26 SNORD114-27 SNORD114-29 SNORD114-28 SNORD114-24 SNORD114-25 SNORD114-10 SNORD114-11 SNORD114-5 SNORD113-7 SNORD113-6 SNORD114-15 SNORD113-5 SNORD113-4 SNORD113-9 SNORD113-8 SNORD114-16 MIR342 MIR151B MEG9 PCGF2
GPR179 CISD3 F3 TADA2A ARHGAP23 DUSP14 SNORD113-2 SNORD113-1 SNORD113-3 EVL C17orf78 PIP5K1P1 EEF1E1 HLA-DQA2 SERPINA12 SYNRG SRCIN1 HIGD1B LRRC37A4P C14orf132 PAPOLA EML1 LOC100505782 ADAM11 SPMAP1
AKAIN1 KRT32 MIR370 STAC2 SCARNA27 HLA-DQB2 SERPINA9 LOC100287808 PSMB3 DBF4B FBXL20 AK7 KRT35 MIR3135B MIR4727 ARF2P SERPINA1 EFTUD2 GJC1 CWC25 LINC02210 KRT37 LOC100134173

Low copy number (824):
DNM1P35, STAU2-AS1, SBSPON, LINC01298, TMEM70, LY96, TRH, RDH10, ELOC, LOC100506558, STAU2, MTDH, RPL7, LOC100130301, MATN2, JPH1, LAPTM4B, SLCO5A1, RPL30, ERICH5, GDAP1, POP1, NIPAL2, PEX2, KCNS2,
BAALC-AS2, OSR2, MIR3151, SNORA72, BAALC, KLF10, SPEM2, SPEM1, NLGN2, TMEM102, BAALC-AS1, FLJ39080, MIR2052, UBE2W, RIDA, ALG1L2, MIR5681A, MIR5681B, CHRNB1, PI15, FGF11, ARVP6125, LOC642236, ODF1, STK3,
ZBTB4, KIF1C, RNF167, FAM86HP, ENO3, PFN1, SPAG7, MLLT10P1, TMEM88, KDM6B, NAA38, SLC35G6, POLR2A, CYB5D1, POFUT1, TSPYL3, SYBU, PLAGL2, DGKA, RAB5B, MIR1825, SLEAR, HES7, ALOXE3, PMEL,
CDK2, NACA4P, PLXND1, TM9SF4, EBAG9, DNAJB8, RTN4RL1, DNAJB8-AS1, NOL4L, TRHR, GRHL2, CCM2L, CHD3, SCARNA21, H1-8, SULF1, LOC100288310, ARRB2, KCNB2, FLJ45248, EFCAB12, SNORA7B, RPL32P3, ANGPT1, PTDSS1,
MTERF3, RHO, UQCRB, TERF1, GATA2, PRDM14, CFAP418-AS1, TSPYL5, XKR7, LOC392232, ZFHX4-AS1, MYLK2, LOC100132891, NCKAP1L, MSC, FOXS1, RMDN1, LOC90246, BFSP2, TPX2, SDCBPP2, NCALD, ZNF706, PDRG1, CPQ,
FRG1BP, GLYCAM1, LRP1, DNAH2, CHD7, P2RX1, RNF19A, ID1, PDE1B, PER1, LOC100506633, POLR2K, SPAG1, SDC2, RAB2A, FBXO43, BCL2L1, MIR3193, MIR1228, NXPH4, CNGB3, LOC100506753, LINC01301, RGS22, COX4I2,
SHMT2, STAT6, NAB2, PPP1R1A, TTLL9, DUSP15, AZIN1, MIR1273A, ZFHX4, HM13, LINC00028, MCTS2, HM13-AS1, CA8, ATP6V1C1, IKZF4, RPS26, SNX31, ZC3H10, RPL41, PA2G4, SMARCC2, MYL6, MIR4471, ANKRD46,
COXFA4L2, PFAS, STAC3, REM1, DEFB124, PKHD1L1, NECAB1, PABPC1, ERBB3, MIR5680, CYP27B1, METTL1, ESYT1, MYL6B, YWHAZ, COPG1, SUOX, PAN2, SLC25A35, RANGRF, CNPY2, FZD6, TMEM74, CIBAR1-DT, GDF6,
STAT2, NDUFAF6, LINC00293, TSPAN31, MARCHF9, CDK4, CTHRC1, LOC100134091, IL23A, SLC25A32, CAMKK1, C8orf34, RBIS, PITPNA, MIR3150B, LOC286149, MIR3150A, EYA1, LOC100506538, APOF, PDP1, MIR378D2, LRRCC1, SLCO2A1, LOC100507651,
LOC100507258, DEFB123, DEFB122, DEFB121, EEF1AKMT3, LINC00534, PITPNA-AS1, LACRT, CFAP418, DCAF13, CTDSP2, CDH17, ATP6V0D2, PLEKHF2, LOC100500773, GEM, E2F5, DPY19L4, MIR5708, C8orf88, TP53INP1, VIRMA, LOC100506351, LOC100505718, TRAM1,
SLC25A11, MIR4477B, MIR4477A, INPP5K, ZNF704, OS9, HEY1, ESRP1, ITGA5, ZNF385A, GPR84, DCD, B4GALNT1, ATP2A3, CCNE2, LOC100288748, CRISPLD1, WWP1, STMN2, INTS8, CTC1, MIR26A2, PP12719, H1-10-AS1, TIMELESS,
DEFB119, CALCOCO1, MGLL, HMCES, TMEM256, H1-10, AVIL, TSFM, ARHGEF15, AGAP2, AGAP2-AS1, DCAF4L2, FLJ45832, CNBD1, INCA1, CAMTA2, MIR3118-3, LOC100288562, REXO1L2P, REXO1L1P, MCM2, PODXL2, LINC01565, TPRA1, ABTB1,
LIAT1, RPA1, COX6C, C3orf36, SLC52A1, COPZ1, NCOA2, LOC100130298, MIR4661, MRPS28, EMC2, TPD52, PIP4P2, MIR148B, CA1, OTUD6B-AS1, OTUD6B, SLC26A7, LOC284023, CA3, CA2, RALYL, CPNE3, CA13, RPH3AL,
RPL29P2, HCK, DNAJC5B, RUNX1T1, KRT1, TMEM67, KIF3B, RBM12B-AS1, RBM12B, RAD54B, FSBP, FABP5, EIF3E, NLRP1, ZBTB10, MBD4, IFT122, ARL2BPP2, KRT3, KRT76, SLC26A10P, PAG1, TMEM64, OSGIN2, ATG101,
R3HDM2, NBN, DECR1, VPS13B, CALB1, ITGA7, TMT1B, EPB41L1, ENY2, LOC728392, NUDCD1, NR4A1, LOC149950, CIBAR1, FP6628, SEMA5B, BLOC1S1, BLOC1S1-RDH5, CD63, RDH5, UBR5, LINC00273, OXR1, LOC100287846, RIPK2,
SOX17, PREX2, DCTN2, KIF5A, RAP1GAP2, GDF11, KCNV1, SPIDR, RARG, TRPV1, SLC7A13, SHPK, ESPL1, SP7, LYN, AAAS, MYG1, PFDN5, SLC61A1, MBD6, TRPA1, ANKRD52, SLC39A5, COQ10A, CS,
NABP2, RNF41, RRM2B, RSPO2, ITGB7, PITPNM3, ABRA, SPRYD3, TNS2, SOAT2, IGFBP6, ZNF740, LOC100505739, AMOTL2, BLCAP, ASXL1, FABP12, DEFB118, FABP4, FABP9, CSAD, PRPF8, PMP2, TAC3, MYO1A,
NEMP1, HNF4G, EEFSEC, PIP4K2C, GPS2, EIF5A, SLC2A4, ARHGEF25, DTX3, SLC10A5, IMPA1, ZFAND1, DCSTAMP, PSKH2, LOC286190, YBX2, LINC02906, LOC283332, PYM1, FAIM2, SNX16, SBF1P1, CLVS1, MIR4314, XKR4,
TRPV3, LOC100132731, ACAD9, CFAP92, LOC653712, DDIT3, MIR616, MYC, CHMP4C, ALOX12B, TMEM256-PLSCR3, NEURL4, KRT2, C20orf173, CEP250, MMP16, BACC1, BCL6B, MIR497, MIR195, RNASEK-C17orf49, MIR497HG, DPYS, TRIM55, FLJ12825,
LINC00967, CRH, NNAT, GTSF1, RAB7A, DLG4, XKR9, MIR3198-2, AAR2, RNASEK, OR10P1, MRPL15, LOC100507210, EFCC1, LINC01299, CHCHD7, SDR16C5, SLC16A13, LINC02381, MIR324, ANKRD33, ASPH, LINC00968, ACVRL1, PHF23,
DVL2, ACADVL, GABARAP, HOXC9, MIR196A2, HOXC10, CTDNEP1, KRT4, MYO1C, ITGAE, ELP5, LOC100505501, NORAD, CLEC10A, SDR16C6P, HOXC11, DEFB116, PLAG1, ALOX12, TRAPPC1, KCNAB3, HOTAIR, LRRC69, ZC2HC1A, IL7,
SLC16A11, PKIA, ACVR1B, CNBD2, KRT18, HOXC12, LYPLA1, LOC100506713, LOC283335, CBX5, RPN1, TCEA1, VAMP2, LOC100240735, LOC100240734, HOXC8, HOXC4, MIR615, HOXC5, HOXC6, RIMS2, PCMTD1, HOXC13-AS, SPNS2, LOC646214,
CXADRP2, LOC727924, NF1P2, OR4M2, RGS20, OR4N4, TAMALIN, EFNB3, HOXC13, FLJ46284, DEFB115, CLDN7, LINC00324, BORCS6, PLSCR3, PELP1, AURKB, MIR4521, RAB6B, FER1L4, FIGNL2, DLGAP4, ADCY5, EIF4B, SARNP,
KRT75, RRS1-DT, PIMREG, RRS1, MINK1, PLD2, ADCY6, MIR875, MIR599, TF, SRPRB, RP1, MYBBP1A, GGT6, MOS, LOC100506125, TOX, LOC100509764, KRT83, KRT86, FAM110B, TNK1, LOC286189, LOC100129098, LOC100287651,
KRT82, ERGIC3, GDF5-AS1, GDF5, KRT80, PSMB6, KRT5, KRT81, CNTROB, SNORD54, CHRNE, MIR1289-1, RPS20, MIR4701, KRT72, KRT84, ARMC1, KRT85, DPH1, PXDNL, LOC286177, LACTB2, MIR1253, C17orf107, KRT73,
ASGR2, KRT74, GP9, RAB43, ZBTB39, RDH16, ACKR5, HBCBP, VXN, MIR4470, STAB2, KRT71, PPP1R42, CHMP4B, ATP6V1H, RILP, LINC02874, LINC00592, CTNS, COPS5, KRT7, MFAP4, MAPK7, TMEM107, SNORD118,
LINC00489, CPNE1, PENK, C8orf44-SGK3, SGK3, KRT79, PDE7A, SNHG6, SNORD87, TCF24, MCMDC2, VCPIP1, C8orf44, CLXN, SLC43A2, PTTG3P, MYH7B, MIR499A, MIR499B, GSS, COL6A4P2, MARS1, LOC100507516, MTFR1, ACSS2,
OPRK1, EIF6, SACK1C, LINC00588, SMUG1, SPAG4, HNRNPA1, CSPP1, ARFGEF1, TRIQK, WSCD2, ABR, MMP24, NFE2, KCNJ18, HEG1, UQCC1, RNF112, NXN, CMKLR1, RNU105C, TMEM108, LOC100506388, KCNJ12, CLUH,
CPA6, HASPIN, GRAP, WRAP53, CSMD3, SNORD3B-1, SNORD3B-2, LOC79999, GRAPL, SNORD3D, SNORD3A, SNORD3C, LOC388436, SPNS3, SMG6, SCARF1, LINC01289, NAXD, SENP3, NSMAF, SDCBP, MYBL1, UBXN2B, FLJ36000, OR4N3P,
TNFSF13, SENP3-EIF4A1, LOC642131, TMEM198B, MMP19, CYP7A1, DNAJC14, ADHFE1, SLC5A10, BPNT2, TLCD2, GGH, TTPA, KRT78, BPIFB6, MEGF11, BPIFB3, SMTNL2, TNFSF12-TNFSF13, LOC286178, NKAIN3, BPIFB2, IGANRP, AIPL1, BPIFB4,
GGT7, SERPINF1, SERPINF2, SNAI2, CDV3, VSTM2L, PPDPFL, NTN1, LOC100130876, PSD2, ORMDL2, TNFSF12, ALOX15, MED11, SACK1G, ASGR1, LINC00251, TMEM11, KRT8, LOC401463, BHLHE22, CYP7B1, MIR124-2, MIR124-2HG, CHST11,
CXCL16, NATD1, HDAC7, OVCA2, ACAP1, ATP5MC2, TGS1, DHRS7B, SDR9C7, ST18, KRT6B, SMYD4, WDR81, YTHDF3, AQP6, AQP5, AQP2, SMAD3, GP1BA, KRT6A, RALY, TMEM106C, SEC61A1, RUVBL1, MIR212,
MIR132, HIC1, MAP2K3, C20orf203, KRT6C, CHCHD6, SRC, SLC48A1, SGSM2, LRP12, ZNF341, MNT, FIZ1, ZNF865, ZNF524, LOC284009, MIR548A3, DNMT3B, LRRC75A, MYO15A, ALKBH5, TIMM22, LLGL1, FLII

Set: NCI-H522
